Upgaze palsy
Homo sapiens, DisGeNET, all sources

UMLS: C4476705
Class: Disease or Syndrome

Score 0.1 to 0.3 (7):
KCNC3 KCNMA1 POLG ATXN1 ATP13A2 TWNK KCNMA1-AS1
